Organism: Homo sapiens
Source: Probes & Drugs

Targets (35):
- ALDH1A1 (aldehyde dehydrogenase 1 family member A1): biochemical pActivity 4.4
- APEX1 (apurinic/apyrimidinic endodeoxyribonuclease 1): biochemical pActivity 5.2
- BLM (BLM RecQ like helicase): biochemical pActivity 5.05
- CASP1 (caspase 1): biochemical pActivity 4.7
- CHRM1 (cholinergic receptor muscarinic 1): biochemical pActivity 5.15
- CYP1A2 (cytochrome P450 family 1 subfamily A member 2): biochemical pActivity 6.1
- CYP3A4 (cytochrome P450 family 3 subfamily A member 4): biochemical pActivity 4.8
- GABRA1 (gamma-aminobutyric acid type A receptor subunit alpha1): biochemical pActivity 8.0; cellular pActivity 8.0
- GABRA2 (gamma-aminobutyric acid type A receptor subunit alpha2): biochemical pActivity 7.89; cellular pActivity 7.92
- GABRA3 (gamma-aminobutyric acid type A receptor subunit alpha3): biochemical pActivity 8.12; cellular pActivity 8.12
- GABRA4 (gamma-aminobutyric acid type A receptor subunit alpha4): biochemical pActivity 7.85
- GABRA5 (gamma-aminobutyric acid type A receptor subunit alpha5): biochemical pActivity 8.66; cellular pActivity 8.65
- GABRA6 (gamma-aminobutyric acid type A receptor subunit alpha6): biochemical pActivity 6.85
- GABRB1 (gamma-aminobutyric acid type A receptor subunit beta1): biochemical pActivity 8.12
- GABRB2 (gamma-aminobutyric acid type A receptor subunit beta2): biochemical pActivity 8.12
- GABRB3 (gamma-aminobutyric acid type A receptor subunit beta3): biochemical pActivity 8.0; cellular pActivity 8.0
- GABRD (gamma-aminobutyric acid type A receptor subunit delta): biochemical pActivity 8.12
- GABRE (gamma-aminobutyric acid type A receptor subunit epsilon): biochemical pActivity 8.12
- GABRG1 (gamma-aminobutyric acid type A receptor subunit gamma1): biochemical pActivity 8.12
- GABRG2 (gamma-aminobutyric acid type A receptor subunit gamma2): biochemical pActivity 8.0; cellular pActivity 8.0
- GABRG3 (gamma-aminobutyric acid type A receptor subunit gamma3): biochemical pActivity 8.12
- GABRP (gamma-aminobutyric acid type A receptor subunit pi): biochemical pActivity 8.12
- GABRQ (gamma-aminobutyric acid type A receptor subunit theta): biochemical pActivity 8.12
- GMNN (geminin DNA replication inhibitor): biochemical pActivity 4.8
- HIF1A (hypoxia inducible factor 1 subunit alpha): biochemical pActivity 5.0
- HSD17B10 (hydroxysteroid 17-beta dehydrogenase 10): biochemical pActivity 4.6
- KDM4E (lysine demethylase 4E): biochemical pActivity 4.5
- LMNA (lamin A/C): biochemical pActivity 8.4
- MAPK1 (mitogen-activated protein kinase 1): biochemical pActivity 5.1
- MAPT (microtubule associated protein tau): biochemical pActivity 5.38
- NFKB1 (nuclear factor kappa B subunit 1): biochemical pActivity 5.25
- NFO: biochemical pActivity 5.0
- PMP22 (peripheral myelin protein 22): biochemical pActivity 4.42
- POLB (DNA polymerase beta): biochemical pActivity 4.45
- TSHR (thyroid stimulating hormone receptor): biochemical pActivity 5.2

Compound: DMCM
